Organism: Caenorhabditis elegans
Source: WormBase phenotype annotations

Genes whose perturbation gives this phenotype (3):
- dbl-1 (Protein dbl-1): (allele) WBPaper00056139
- T25F10.7 (ncRNA): (allele) WBPaper00056139
- T25F10.9 (ncRNA): (allele) WBPaper00056139

Phenotype: gut Enterobacteriaceae bloom
Animals exhibit a greater abundance of bacteria of the Enterobacteriaceae family in the gut, compared to controls.
Identifier: WBPhenotype:0002547
Parent terms: is a bacterial load in gut variant
